Regulon: HB32 binding targets (part 2 of 3)
Species: Arabidopsis thaliana
Database: Plant Cistrome DAP-seq (O'Malley et al. 2016)
Family: ZFHD
Product: homeobox protein 32
GEO sample: GSM1925746
Assay: DAP-seq on native, methylated leaf genomic DNA
Peaks: 21104
Target rule: peak summit from 1,000 bp upstream to 200 bp downstream of the gene start

Genes with a peak near their start, continued:
AT3G11420, AT3G11530, AT3G11590, AT3G11591, AT3G11600, AT3G11740, AT3G11760, AT3G11773, AT3G11890, AT3G11950, AT3G11960, AT3G12345, AT3G12350, AT3G12410, AT3G12460, AT3G12640, AT3G12710, AT3G12830, AT3G12910, AT3G12915, AT3G12965, AT3G13040, AT3G13120, AT3G13130, AT3G13140,
AT3G13223, AT3G13224, AT3G13277, AT3G13340, AT3G13370, AT3G13437, AT3G13525, AT3G13560, AT3G13594, AT3G13600, AT3G13610, AT3G13650, AT3G13660, AT3G13670, AT3G13686, AT3G13690, AT3G13700, AT3G13820, AT3G13840, AT3G13880, AT3G14060, AT3G14075, AT3G14205, AT3G14240, AT3G14250,
AT3G14260, AT3G14280, AT3G14390, AT3G14560, AT3G14595, AT3G14670, AT3G14855, AT3G14860, AT3G14870, AT3G14880, AT3G15070, AT3G15080, AT3G15115, AT3G15200, AT3G15300, AT3G15350, AT3G15351, AT3G15356, AT3G15395, AT3G15530, AT3G15536, AT3G15570, AT3G15630, AT3G15640, AT3G15680,
AT3G15700, AT3G15770, AT3G15810, AT3G15830, AT3G15860, AT3G15870, AT3G15890, AT3G15940, AT3G15960, AT3G15970, AT3G16040, AT3G16060, AT3G16080, AT3G16117, AT3G16120, AT3G16180, AT3G16330, AT3G16350, AT3G16370, AT3G16432, AT3G16530, AT3G16560, AT3G16580, AT3G16660, AT3G16670,
AT3G16712, AT3G16780, AT3G16800, AT3G16895, AT3G16900, AT3G17060, AT3G17100, AT3G17140, AT3G17150, AT3G17152, AT3G17155, AT3G17160, AT3G17225, AT3G17230, AT3G17250, AT3G17265, AT3G17340, AT3G17350, AT3G17680, AT3G17710, AT3G17740, AT3G17750, AT3G17800, AT3G17830, AT3G17920,
AT3G18060, AT3G18170, AT3G18210, AT3G18215, AT3G18230, AT3G18250, AT3G18280, AT3G18330, AT3G18460, AT3G18560, AT3G18600, AT3G18670, AT3G18680, AT3G18700, AT3G18773, AT3G18779, AT3G18840, AT3G18930, AT3G18950, AT3G19000, AT3G19030, AT3G19035, AT3G19274, AT3G19360, AT3G19390,
AT3G19430, AT3G19480, AT3G19550, AT3G19680, AT3G19850, AT3G19890, AT3G19895, AT3G19920, AT3G19940, AT3G19970, AT3G20030, AT3G20155, AT3G20220, AT3G20300, AT3G20360, AT3G20370, AT3G20390, AT3G20450, AT3G20490, AT3G20555, AT3G20590, AT3G20610, AT3G20620, AT3G20650, AT3G20655,
AT3G21210, AT3G21300, AT3G21310, AT3G21340, AT3G21360, AT3G21380, AT3G21490, AT3G21540, AT3G21590, AT3G21610, AT3G21620, AT3G21690, AT3G21770, AT3G21940, AT3G21950, AT3G21970, AT3G22150, AT3G22180, AT3G22230, AT3G22240, AT3G22250, AT3G22260, AT3G22350, AT3G22410, AT3G22520,
AT3G22540, AT3G22550, AT3G22570, AT3G22710, AT3G22730, AT3G22750, AT3G22800, AT3G22810, AT3G22850, AT3G22910, AT3G22920, AT3G22968, AT3G22970, AT3G23020, AT3G23040, AT3G23090, AT3G23145, AT3G23170, AT3G23171, AT3G23175, AT3G23180, AT3G23190, AT3G23530, AT3G23633, AT3G23740,
AT3G23750, AT3G23860, AT3G23870, AT3G23880, AT3G23910, AT3G23940, AT3G24040, AT3G24070, AT3G24180, AT3G24190, AT3G24210, AT3G24216, AT3G24240, AT3G24420, AT3G24450, AT3G24480, AT3G24490, AT3G24506, AT3G24508, AT3G24510, AT3G24513, AT3G24517, AT3G24530, AT3G24542, AT3G24615,
AT3G24690, AT3G24710, AT3G24715, AT3G24730, AT3G24740, AT3G25080, AT3G25190, AT3G25210, AT3G25260, AT3G25290, AT3G25410, AT3G25570, AT3G25572, AT3G25573, AT3G25597, AT3G25600, AT3G25610, AT3G25660, AT3G25680, AT3G25700, AT3G25750, AT3G25790, AT3G25795, AT3G25805, AT3G25910,
AT3G25930, AT3G25940, AT3G25970, AT3G26000, AT3G26010, AT3G26050, AT3G26100, AT3G26130, AT3G26340, AT3G26440, AT3G26445, AT3G26460, AT3G26511, AT3G26560, AT3G26561, AT3G26612, AT3G26700, AT3G26720, AT3G26750, AT3G26760, AT3G26800, AT3G26820, AT3G26880, AT3G26910, AT3G26920,
AT3G26930, AT3G26960, AT3G27050, AT3G27090, AT3G27100, AT3G27110, AT3G27140, AT3G27150, AT3G27210, AT3G27250, AT3G27325, AT3G27350, AT3G27390, AT3G27400, AT3G27415, AT3G27510, AT3G27520, AT3G27590, AT3G27800, AT3G27835, AT3G27880, AT3G27900, AT3G27906, AT3G27968, AT3G27970,
AT3G28020, AT3G28040, AT3G28200, AT3G28270, AT3G28321, AT3G28410, AT3G28490, AT3G28520, AT3G28540, AT3G28570, AT3G28610, AT3G28640, AT3G28660, AT3G28680, AT3G28690, AT3G28710, AT3G28760, AT3G28770, AT3G28780, AT3G28830, AT3G28850, AT3G28940, AT3G29000, AT3G29060, AT3G29070,
AT3G29075, AT3G29110, AT3G29140, AT3G29152, AT3G29260, AT3G29630, AT3G29785, AT3G29791, AT3G29797, AT3G29970, AT3G30160, AT3G30247, AT3G30320, AT3G30345, AT3G30380, AT3G30390, AT3G30391, AT3G30580, AT3G30730, AT3G30841, AT3G31430, AT3G32050, AT3G32052, AT3G32940, AT3G32980,
AT3G41761, AT3G42148, AT3G42150, AT3G42770, AT3G42780, AT3G42800, AT3G43110, AT3G43120, AT3G43170, AT3G43180, AT3G43402, AT3G43420, AT3G43431, AT3G43670, AT3G43840, AT3G43960, AT3G44050, AT3G44060, AT3G44090, AT3G44140, AT3G44150, AT3G44160, AT3G44171, AT3G44190, AT3G44220,
AT3G44326, AT3G44370, AT3G44428, AT3G44430, AT3G44580, AT3G44590, AT3G44630, AT3G44704, AT3G44713, AT3G44780, AT3G44830, AT3G44840, AT3G44850, AT3G44870, AT3G44935, AT3G44940, AT3G44970, AT3G44980, AT3G45070, AT3G45110, AT3G45210, AT3G45242, AT3G45243, AT3G45245, AT3G45248,
AT3G45275, AT3G45285, AT3G45330, AT3G45450, AT3G45480, AT3G45490, AT3G45555, AT3G45620, AT3G45630, AT3G45638, AT3G45673, AT3G45680, AT3G45690, AT3G45720, AT3G45760, AT3G45800, AT3G45840, AT3G46080, AT3G46110, AT3G46190, AT3G46270, AT3G46370, AT3G46470, AT3G46500, AT3G46540,
AT3G46570, AT3G46600, AT3G46610, AT3G46690, AT3G46710, AT3G46770, AT3G46800, AT3G46810, AT3G46840, AT3G46850, AT3G46875, AT3G46880, AT3G46904, AT3G46920, AT3G46930, AT3G46960, AT3G46990, AT3G47070, AT3G47200, AT3G47295, AT3G47342, AT3G47370, AT3G47380, AT3G47530, AT3G47836,
AT3G47840, AT3G47940, AT3G48205, AT3G48209, AT3G48230, AT3G48237, AT3G48240, AT3G48400, AT3G48425, AT3G48440, AT3G48490, AT3G48515, AT3G48550, AT3G48620, AT3G48760, AT3G48940, AT3G48960, AT3G48970, AT3G48980, AT3G49000, AT3G49040, AT3G49055, AT3G49115, AT3G49160, AT3G49200,
AT3G49210, AT3G49230, AT3G49305, AT3G49307, AT3G49320, AT3G49330, AT3G49350, AT3G49440, AT3G49520, AT3G49550, AT3G49630, AT3G49640, AT3G49710, AT3G49744, AT3G49790, AT3G49796, AT3G49810, AT3G49830, AT3G49900, AT3G49960, AT3G49970, AT3G49990, AT3G50020, AT3G50040, AT3G50140,
AT3G50150, AT3G50160, AT3G50190, AT3G50230, AT3G50270, AT3G50300, AT3G50320, AT3G50337, AT3G50400, AT3G50430, AT3G50550, AT3G50560, AT3G50590, AT3G50620, AT3G50650, AT3G50651, AT3G50665, AT3G50695, AT3G50800, AT3G50810, AT3G50840, AT3G51010, AT3G51020, AT3G51057, AT3G51150,
AT3G51171, AT3G51200, AT3G51210, AT3G51230, AT3G51330, AT3G51440, AT3G51530, AT3G51540, AT3G51660, AT3G51930, AT3G51940, AT3G52030, AT3G52210, AT3G52320, AT3G52390, AT3G52440, AT3G52550, AT3G52565, AT3G52570, AT3G52605, AT3G52630, AT3G52640, AT3G52660, AT3G52700, AT3G52760,
AT3G52765, AT3G52790, AT3G52800, AT3G52870, AT3G52920, AT3G52941, AT3G52950, AT3G53040, AT3G53070, AT3G53080, AT3G53360, AT3G53380, AT3G53390, AT3G53550, AT3G53600, AT3G53830, AT3G53965, AT3G53970, AT3G54000, AT3G54040, AT3G54190, AT3G54200, AT3G54310, AT3G54410, AT3G54440,
AT3G54470, AT3G54570, AT3G54730, AT3G54802, AT3G54804, AT3G54880, AT3G54930, AT3G55230, AT3G55252, AT3G55550, AT3G55566, AT3G55573, AT3G55580, AT3G55677, AT3G55710, AT3G55790, AT3G55810, AT3G55820, AT3G55890, AT3G56160, AT3G56200, AT3G56250, AT3G56310, AT3G56370, AT3G56408,
AT3G56550, AT3G56570, AT3G56590, AT3G56720, AT3G56891, AT3G56900, AT3G57070, AT3G57072, AT3G57120, AT3G57157, AT3G57160, AT3G57200, AT3G57320, AT3G57370, AT3G57380, AT3G57400, AT3G57460, AT3G57680, AT3G57880, AT3G57890, AT3G57960, AT3G58030, AT3G58060, AT3G58130, AT3G58240,
AT3G58290, AT3G58340, AT3G58510, AT3G58570, AT3G58580, AT3G58730, AT3G58800, AT3G58860, AT3G58880, AT3G58890, AT3G59000, AT3G59020, AT3G59070, AT3G59080, AT3G59120, AT3G59250, AT3G59260, AT3G59290, AT3G59300, AT3G59430, AT3G59480, AT3G59580, AT3G59650, AT3G59680, AT3G59710,
AT3G59765, AT3G59890, AT3G59910, AT3G59930, AT3G59950, AT3G60090, AT3G60150, AT3G60420, AT3G60450, AT3G60470, AT3G60490, AT3G60510, AT3G60540, AT3G60580, AT3G60647, AT3G60690, AT3G60730, AT3G60770, AT3G60780, AT3G60961, AT3G61035, AT3G61118, AT3G61160, AT3G61180, AT3G61210,
AT3G61260, AT3G61300, AT3G61410, AT3G61480, AT3G61678, AT3G61680, AT3G61690, AT3G61723, AT3G61750, AT3G61755, AT3G61900, AT3G61930, AT3G61960, AT3G62000, AT3G62050, AT3G62060, AT3G62080, AT3G62097, AT3G62110, AT3G62120, AT3G62200, AT3G62240, AT3G62260, AT3G62380, AT3G62499,
AT3G62570, AT3G62580, AT3G62590, AT3G62620, AT3G62640, AT3G62650, AT3G62730, AT3G62735, AT3G62900, AT3G62988, AT3G62990, AT3G63020, AT3G63090, AT3G63210, AT3G63240, AT4G00124, AT4G00160, AT4G00315, AT4G00390, AT4G00420, AT4G00610, AT4G00755, AT4G00810, AT4G00872, AT4G00880,
AT4G00905, AT4G01020, AT4G01090, AT4G01140, AT4G01150, AT4G01210, AT4G01330, AT4G01335, AT4G01670, AT4G01671, AT4G01700, AT4G01890, AT4G01895, AT4G01920, AT4G02000, AT4G02005, AT4G02120, AT4G02160, AT4G02170, AT4G02325, AT4G02400, AT4G02410, AT4G02425, AT4G02480, AT4G02530,
AT4G02715, AT4G02740, AT4G02800, AT4G02830, AT4G02930, AT4G02940, AT4G03038, AT4G03113, AT4G03140, AT4G03200, AT4G03220, AT4G03450, AT4G03728, AT4G03827, AT4G03965, AT4G04077, AT4G04320, AT4G04580, AT4G04750, AT4G04957, AT4G04960, AT4G04972, AT4G04985, AT4G05018, AT4G05060,
AT4G05140, AT4G05150, AT4G05170, AT4G05220, AT4G05230, AT4G05265, AT4G05340, AT4G05475, AT4G05523, AT4G05540, AT4G05590, AT4G05630, AT4G06639, AT4G06676, AT4G07380, AT4G07786, AT4G07965, AT4G08028, AT4G08151, AT4G08230, AT4G08263, AT4G08380, AT4G08410, AT4G08455, AT4G08460,
AT4G08485, AT4G08530, AT4G08670, AT4G08790, AT4G08869, AT4G08874, AT4G08875, AT4G08876, AT4G08910, AT4G08949, AT4G08960, AT4G09060, AT4G09100, AT4G09170, AT4G09340, AT4G09560, AT4G09630, AT4G09647, AT4G09760, AT4G09890, AT4G10130, AT4G10140, AT4G10170, AT4G10190, AT4G10200,
AT4G10210, AT4G10320, AT4G10330, AT4G10360, AT4G10390, AT4G10450, AT4G10470, AT4G10480, AT4G10500, AT4G10507, AT4G10860, AT4G10870, AT4G10895, AT4G10910, AT4G10955, AT4G10970, AT4G11030, AT4G11190, AT4G11230, AT4G11393, AT4G11430, AT4G11770, AT4G11800, AT4G11810, AT4G11860,
AT4G11876, AT4G11900, AT4G11970, AT4G11990, AT4G12090, AT4G12140, AT4G12170, AT4G12220, AT4G12230, AT4G12340, AT4G12405, AT4G12410, AT4G12432, AT4G12450, AT4G12490, AT4G12500, AT4G12617, AT4G12650, AT4G12670, AT4G12731, AT4G12760, AT4G12820, AT4G12840, AT4G12850, AT4G12950,
AT4G12980, AT4G13040, AT4G13100, AT4G13180, AT4G13220, AT4G13230, AT4G13245, AT4G13266, AT4G13360, AT4G13370, AT4G13500, AT4G13505, AT4G13575, AT4G13580, AT4G13710, AT4G13720, AT4G13730, AT4G13780, AT4G13840, AT4G13885, AT4G13968, AT4G13970, AT4G13990, AT4G14020, AT4G14050,
AT4G14104, AT4G14105, AT4G14160, AT4G14200, AT4G14272, AT4G14276, AT4G14305, AT4G14310, AT4G14315, AT4G14520, AT4G14730, AT4G14740, AT4G14746, AT4G14819, AT4G14820, AT4G14920, AT4G14930, AT4G14990, AT4G15056, AT4G15060, AT4G15061, AT4G15080, AT4G15120, AT4G15242, AT4G15390,
AT4G15430, AT4G15460, AT4G15470, AT4G15563, AT4G15610, AT4G15620, AT4G15630, AT4G15660, AT4G15680, AT4G15700, AT4G15710, AT4G15720, AT4G15730, AT4G15955, AT4G15980, AT4G15990, AT4G16008, AT4G16060, AT4G16070, AT4G16100, AT4G16150, AT4G16155, AT4G16165, AT4G16195, AT4G16230,
AT4G16260, AT4G16270, AT4G16430, AT4G16451, AT4G16530, AT4G16550, AT4G16560, AT4G16580, AT4G16610, AT4G16640, AT4G16650, AT4G16660, AT4G16695, AT4G16720, AT4G16745, AT4G16765, AT4G16770, AT4G16830, AT4G16835, AT4G17000, AT4G17080, AT4G17140, AT4G17150, AT4G17210, AT4G17215,
AT4G17280, AT4G17360, AT4G17370, AT4G17430, AT4G17440, AT4G17486, AT4G17585, AT4G17610, AT4G17612, AT4G17690, AT4G17700, AT4G17713, AT4G17718, AT4G17790, AT4G17800, AT4G17810, AT4G17830, AT4G17850, AT4G17860, AT4G17920, AT4G17940, AT4G17998, AT4G18000, AT4G18030, AT4G18060,
AT4G18070, AT4G18180, AT4G18260, AT4G18280, AT4G18282, AT4G18320, AT4G18340, AT4G18380, AT4G18425, AT4G18440, AT4G18450, AT4G18465, AT4G18570, AT4G18660, AT4G18690, AT4G18720, AT4G18840, AT4G18850, AT4G18920, AT4G18930, AT4G18975, AT4G19110, AT4G19112, AT4G19150, AT4G19160,
AT4G19190, AT4G19220, AT4G19380, AT4G19390, AT4G19410, AT4G19430, AT4G19440, AT4G19450, AT4G19500, AT4G19730, AT4G19750, AT4G19760, AT4G19930, AT4G19940, AT4G20006, AT4G20080, AT4G20150, AT4G20160, AT4G20250, AT4G20450, AT4G20770, AT4G20820, AT4G20830, AT4G20920, AT4G20930,
AT4G21060, AT4G21323, AT4G21366, AT4G21445, AT4G21500, AT4G21630, AT4G21700, AT4G21890, AT4G21895, AT4G21920, AT4G22120, AT4G22160, AT4G22214, AT4G22233, AT4G22235, AT4G22250, AT4G22290, AT4G22440, AT4G22505, AT4G22513, AT4G22592, AT4G22630, AT4G22635, AT4G22660, AT4G22666,
AT4G22750, AT4G22758, AT4G22770, AT4G22785, AT4G22820, AT4G22900, AT4G22940, AT4G22960, AT4G23000, AT4G23110, AT4G23350, AT4G23390, AT4G23420, AT4G23520, AT4G23580, AT4G23670, AT4G23680, AT4G23720, AT4G23730, AT4G23740, AT4G23760, AT4G23895, AT4G24060, AT4G24070, AT4G24090,
AT4G24100, AT4G24200, AT4G24275, AT4G24330, AT4G24340, AT4G24565, AT4G24644, AT4G24710, AT4G24730, AT4G25160, AT4G25170, AT4G25315, AT4G25320, AT4G25433, AT4G25620, AT4G25690, AT4G25692, AT4G25920, AT4G25940, AT4G26060, AT4G26240, AT4G26255, AT4G26375, AT4G26380, AT4G26470,
AT4G26485, AT4G26630, AT4G26810, AT4G26820, AT4G26910, AT4G26920, AT4G27020, AT4G27130, AT4G27250, AT4G27415, AT4G27480, AT4G27530, AT4G27585, AT4G27590, AT4G27652, AT4G27657, AT4G27840, AT4G27850, AT4G27870, AT4G27900, AT4G27930, AT4G28030, AT4G28340, AT4G28350, AT4G28397,
AT4G28405, AT4G28410, AT4G28420, AT4G28480, AT4G28840, AT4G28890, AT4G29033, AT4G29035, AT4G29070, AT4G29100, AT4G29110, AT4G29120, AT4G29270, AT4G29440, AT4G29480, AT4G29490, AT4G29560, AT4G29570, AT4G29620, AT4G29630, AT4G29650, AT4G29750, AT4G29770, AT4G29930, AT4G30020,
AT4G30060, AT4G30090, AT4G30150, AT4G30180, AT4G30230, AT4G30240, AT4G30350, AT4G30400, AT4G30410, AT4G30450, AT4G30460, AT4G30540, AT4G30660, AT4G30670, AT4G30800, AT4G30880, AT4G30990, AT4G31100, AT4G31130, AT4G31136, AT4G31270, AT4G31290, AT4G31450, AT4G31470, AT4G31480,
AT4G31620, AT4G31630, AT4G31640, AT4G31805, AT4G31860, AT4G31880, AT4G31930, AT4G31980, AT4G32020, AT4G32240, AT4G32285, AT4G32290, AT4G32342, AT4G32350, AT4G32375, AT4G32390, AT4G32440, AT4G32460, AT4G32530, AT4G32600, AT4G32610, AT4G32620, AT4G32640, AT4G32860, AT4G32950,
AT4G32970, AT4G33040, AT4G33060, AT4G33100, AT4G33550, AT4G33560, AT4G33620, AT4G33710, AT4G33800, AT4G33810, AT4G33830, AT4G33985, AT4G34170, AT4G34215, AT4G34310, AT4G34320, AT4G34380, AT4G34420, AT4G34500, AT4G34560, AT4G34770, AT4G34780, AT4G34790, AT4G34920, AT4G34930,
AT4G34960, AT4G35030, AT4G35080, AT4G35130, AT4G35165, AT4G35170, AT4G35410, AT4G35510, AT4G35589, AT4G35670, AT4G35710, AT4G35750, AT4G35810, AT4G35820, AT4G35837, AT4G35840, AT4G35850, AT4G35870, AT4G35985, AT4G35987, AT4G36052, AT4G36080, AT4G36170, AT4G36230, AT4G36510,
AT4G36550, AT4G36580, AT4G36590, AT4G36600, AT4G36640, AT4G36700, AT4G36750, AT4G36790, AT4G36791, AT4G36820, AT4G36945, AT4G36980, AT4G36988, AT4G37020, AT4G37030, AT4G37100, AT4G37210, AT4G37220, AT4G37240, AT4G37250, AT4G37432, AT4G37445, AT4G37480, AT4G37510, AT4G37608,
AT4G37690, AT4G37700, AT4G37820, AT4G37950, AT4G38060, AT4G38070, AT4G38200, AT4G38660, AT4G38690, AT4G38860, AT4G38900, AT4G39020, AT4G39040, AT4G39050, AT4G39170, AT4G39190, AT4G39200, AT4G39290, AT4G39300, AT4G39360, AT4G39361, AT4G39404, AT4G39530, AT4G39550, AT4G39720,
AT4G39795, AT4G39820, AT4G39830, AT4G39840, AT4G39860, AT4G39970, AT4G40050, AT5G01070, AT5G01110, AT5G01120, AT5G01200, AT5G01250, AT5G01320, AT5G01365, AT5G01380, AT5G01542, AT5G01750, AT5G01780, AT5G01849, AT5G01860, AT5G01870, AT5G02140, AT5G02230, AT5G02350, AT5G02360,
AT5G02370, AT5G02480, AT5G02530, AT5G02580, AT5G02700, AT5G02710, AT5G02720, AT5G02730, AT5G02740, AT5G02860, AT5G02940, AT5G02950, AT5G03050, AT5G03060, AT5G03130, AT5G03330, AT5G03500, AT5G03510, AT5G03580, AT5G03590, AT5G03700, AT5G03837, AT5G03850, AT5G03890, AT5G03920,
AT5G03930, AT5G04010, AT5G04050, AT5G04070, AT5G04120, AT5G04160, AT5G04170, AT5G04250, AT5G04386, AT5G04440, AT5G04680, AT5G04730, AT5G04760, AT5G04830, AT5G04840, AT5G04970, AT5G04980, AT5G05050, AT5G05090, AT5G05140, AT5G05230, AT5G05240, AT5G05280, AT5G05282, AT5G05330,
AT5G05360, AT5G05450, AT5G05570, AT5G05598, AT5G05600, AT5G05790, AT5G05795, AT5G06050, AT5G06220, AT5G06330, AT5G06370, AT5G06380, AT5G06490, AT5G06560, AT5G06670, AT5G06685, AT5G06700, AT5G06770, AT5G06800, AT5G06830, AT5G07020, AT5G07030, AT5G07152, AT5G07225, AT5G07230,
AT5G07260, AT5G07322, AT5G07330, AT5G07400, AT5G07410, AT5G07420, AT5G07475, AT5G07570, AT5G07572, AT5G07580, AT5G07675, AT5G07710, AT5G07800, AT5G07820, AT5G07970, AT5G08010, AT5G08139, AT5G08200, AT5G08240, AT5G08315, AT5G08320, AT5G08360, AT5G08440, AT5G08505, AT5G08510,
AT5G08520, AT5G08560, AT5G08565, AT5G08650, AT5G08660, AT5G08690, AT5G09210, AT5G09280, AT5G09290, AT5G09430, AT5G09445, AT5G09480, AT5G09540, AT5G09710, AT5G09711, AT5G09960, AT5G09975, AT5G10110, AT5G10120, AT5G10160, AT5G10190, AT5G10200, AT5G10210, AT5G10320, AT5G10350,
AT5G10525, AT5G10570, AT5G10620, AT5G10625, AT5G10650, AT5G10730, AT5G10750, AT5G10770, AT5G10780, AT5G10960, AT5G10980, AT5G10990, AT5G11000, AT5G11130, AT5G11225, AT5G11310, AT5G11325, AT5G11360, AT5G11370, AT5G11412, AT5G11420, AT5G11430, AT5G11470, AT5G11660, AT5G11850,
AT5G11870, AT5G11880, AT5G11900, AT5G11910, AT5G11930, AT5G11940, AT5G11970, AT5G12060, AT5G12100, AT5G12150, AT5G12236, AT5G12260, AT5G12323, AT5G12350, AT5G12450, AT5G12460, AT5G12850, AT5G12880, AT5G12910, AT5G12970, AT5G13090, AT5G13140, AT5G13200, AT5G13240, AT5G13250,
AT5G13590, AT5G13600, AT5G13660, AT5G14050, AT5G14105, AT5G14110, AT5G14230, AT5G14330, AT5G14430, AT5G14480, AT5G14500, AT5G14510, AT5G14710, AT5G14730, AT5G14770, AT5G14790, AT5G14940, AT5G14980, AT5G15010, AT5G15050, AT5G15060, AT5G15070, AT5G15120, AT5G15180, AT5G15190,
AT5G15200, AT5G15320, AT5G15360, AT5G15500, AT5G15510, AT5G15570, AT5G15670, AT5G15700, AT5G15710, AT5G15740, AT5G15750, AT5G15790, AT5G15870, AT5G15880, AT5G15910, AT5G15948, AT5G15950, AT5G16010, AT5G16140, AT5G16200, AT5G16220, AT5G16230, AT5G16340, AT5G16453, AT5G16460,
AT5G16470, AT5G16520, AT5G16590, AT5G16680, AT5G16700, AT5G16730, AT5G16870, AT5G16920, AT5G16930, AT5G16940, AT5G17010, AT5G17070, AT5G17080, AT5G17160, AT5G17200, AT5G17233, AT5G17250, AT5G17340, AT5G17350, AT5G17360, AT5G17380, AT5G17390, AT5G17500, AT5G17700, AT5G17720,
AT5G17730, AT5G17840, AT5G17847, AT5G17950, AT5G18130, AT5G18150, AT5G18160, AT5G18190, AT5G18200, AT5G18260, AT5G18320, AT5G18407, AT5G18420, AT5G18490, AT5G18510, AT5G18600, AT5G18610, AT5G18661, AT5G18900, AT5G19030, AT5G19050, AT5G19070, AT5G19095, AT5G19110, AT5G19172,
AT5G19175, AT5G19270, AT5G19315, AT5G19340, AT5G19350, AT5G19420, AT5G19430, AT5G19480, AT5G19490, AT5G19500, AT5G19580, AT5G19630, AT5G19730, AT5G19760, AT5G19870, AT5G19875, AT5G19970, AT5G20000, AT5G20050, AT5G20110, AT5G20580, AT5G20670, AT5G20736, AT5G20810, AT5G20820,
AT5G20840, AT5G20860, AT5G20885, AT5G20970, AT5G21060, AT5G21080, AT5G21090, AT5G21100, AT5G22040, AT5G22050, AT5G22070, AT5G22140, AT5G22150, AT5G22270, AT5G22310, AT5G22355, AT5G22390, AT5G22400, AT5G22530, AT5G22555, AT5G22560, AT5G22580, AT5G22620, AT5G22780, AT5G22791,
AT5G22850, AT5G22875, AT5G22890, AT5G22930, AT5G22960, AT5G22990, AT5G23110, AT5G23155, AT5G23170, AT5G23200, AT5G23212, AT5G23380, AT5G23405, AT5G23460, AT5G23540, AT5G23550, AT5G23640, AT5G23650, AT5G23665, AT5G23700, AT5G23820, AT5G23840, AT5G23850, AT5G23900, AT5G23903,
AT5G23930, AT5G23970, AT5G24060, AT5G24070, AT5G24206, AT5G24210, AT5G24220, AT5G24260, AT5G24316, AT5G24320, AT5G24355, AT5G24580, AT5G24650, AT5G24790, AT5G24810, AT5G24820, AT5G24830, AT5G24890, AT5G24990, AT5G25000, AT5G25010, AT5G25030, AT5G25040, AT5G25050, AT5G25170,
AT5G25240, AT5G25270, AT5G25280, AT5G25310, AT5G25330, AT5G25360, AT5G25400, AT5G25840, AT5G25920, AT5G25940, AT5G25960, AT5G25970, AT5G26010, AT5G26090, AT5G26114, AT5G26130, AT5G26146, AT5G26150, AT5G26290, AT5G26622, AT5G26630, AT5G26770, AT5G26810, AT5G26840, AT5G26970,
AT5G27220, AT5G27330, AT5G27340, AT5G27395, AT5G27430, AT5G27530, AT5G27550, AT5G27560, AT5G27606, AT5G27690, AT5G27820, AT5G27850, AT5G27860, AT5G27930, AT5G28040, AT5G28050, AT5G28150, AT5G28300, AT5G28491, AT5G28610, AT5G28720, AT5G28740, AT5G32450, AT5G32470, AT5G33280,
AT5G33370, AT5G33390, AT5G34780, AT5G34869, AT5G35100, AT5G35160, AT5G35180, AT5G35370, AT5G35375, AT5G35405, AT5G35430, AT5G35460, AT5G35510, AT5G35525, AT5G35526, AT5G35530, AT5G35560, AT5G35605, AT5G35610, AT5G35680, AT5G35690, AT5G35695, AT5G35732, AT5G35735, AT5G35830,
AT5G35870, AT5G35940, AT5G35945, AT5G35950, AT5G35960, AT5G35970, AT5G35995, AT5G36000, AT5G36100, AT5G36130, AT5G36240, AT5G36300, AT5G36920, AT5G37030, AT5G37140, AT5G37160, AT5G37310, AT5G37320, AT5G37440, AT5G37470, AT5G37473, AT5G37530, AT5G37550, AT5G37560, AT5G37590,
AT5G37620, AT5G37690, AT5G37710, AT5G37740, AT5G37900, AT5G37920, AT5G37930, AT5G38000, AT5G38090, AT5G38130, AT5G38170, AT5G38180, AT5G38200, AT5G38212, AT5G38270, AT5G38314, AT5G38360, AT5G38490, AT5G38500, AT5G38540, AT5G38600, AT5G38610, AT5G38620, AT5G38680, AT5G38690,
AT5G38750, AT5G38780, AT5G38830, AT5G38910, AT5G38940, AT5G39000, AT5G39010, AT5G39030, AT5G39080, AT5G39090, AT5G39250, AT5G39490, AT5G39493, AT5G39580, AT5G39581, AT5G39630, AT5G39840, AT5G39865, AT5G39960, AT5G40000, AT5G40020, AT5G40030, AT5G40080, AT5G40140, AT5G40270,
AT5G40310, AT5G40320, AT5G40348, AT5G40470, AT5G40545, AT5G40590, AT5G40595, AT5G40600, AT5G40700, AT5G40720, AT5G40900, AT5G41110, AT5G41170, AT5G41180, AT5G41270, AT5G41300, AT5G41430, AT5G41440, AT5G41460, AT5G41490, AT5G41510, AT5G41560, AT5G41590, AT5G41614, AT5G41690,
AT5G41750, AT5G41800, AT5G41810, AT5G41890, AT5G41908, AT5G41970, AT5G41980, AT5G41992, AT5G42070, AT5G42110, AT5G42210, AT5G42220, AT5G42223, AT5G42290, AT5G42325, AT5G42370, AT5G42420, AT5G42460, AT5G42470, AT5G42500, AT5G42530, AT5G42591, AT5G42620, AT5G42640, AT5G42660,
AT5G42680, AT5G42690, AT5G42740, AT5G42785, AT5G42860, AT5G42895, AT5G43040, AT5G43100, AT5G43150, AT5G43180, AT5G43190, AT5G43400, AT5G43401, AT5G43420, AT5G43520, AT5G43535, AT5G43540, AT5G43550, AT5G43560, AT5G43590, AT5G43680, AT5G43695, AT5G43745, AT5G43755, AT5G43830,
AT5G43920, AT5G44080, AT5G44150, AT5G44250, AT5G44290, AT5G44310, AT5G44360, AT5G44375, AT5G44380, AT5G44400, AT5G44410, AT5G44440, AT5G44450, AT5G44520, AT5G44530, AT5G44540, AT5G44562, AT5G44565, AT5G44574, AT5G44578, AT5G44580, AT5G44582, AT5G44590, AT5G44630, AT5G44840,
AT5G44850, AT5G44860, AT5G44894, AT5G45000, AT5G45095, AT5G45120, AT5G45170, AT5G45220, AT5G45240, AT5G45280, AT5G45290, AT5G45310, AT5G45360, AT5G45470, AT5G45475, AT5G45480, AT5G45500, AT5G45580, AT5G45630, AT5G45640, AT5G45650, AT5G45660, AT5G45720, AT5G45840, AT5G45850,
AT5G46000, AT5G46040, AT5G46070, AT5G46080, AT5G46090, AT5G46100, AT5G46160, AT5G46170, AT5G46270, AT5G46300, AT5G46310, AT5G46320, AT5G46325, AT5G46500, AT5G46550, AT5G46560, AT5G46580, AT5G46600, AT5G46680, AT5G46770, AT5G46780, AT5G46850, AT5G46871, AT5G46873, AT5G46900,
AT5G46950, AT5G46960, AT5G47050, AT5G47060, AT5G47070, AT5G47330, AT5G47350, AT5G47380, AT5G47440, AT5G47480, AT5G47510, AT5G47550, AT5G47700, AT5G47710, AT5G47890, AT5G47940, AT5G47970, AT5G48130, AT5G48140, AT5G48270, AT5G48412, AT5G48420, AT5G48430, AT5G48465, AT5G48470,
AT5G48510, AT5G48560, AT5G48570, AT5G48595, AT5G48610, AT5G48655, AT5G48730, AT5G48790, AT5G48900, AT5G48960, AT5G49200, AT5G49210, AT5G49215, AT5G49250, AT5G49320, AT5G49334, AT5G49370, AT5G49400, AT5G49440, AT5G49470, AT5G49525, AT5G49530, AT5G49540, AT5G49600, AT5G49680,
AT5G49710, AT5G49770, AT5G49800, AT5G49870, AT5G50040, AT5G50050, AT5G50090, AT5G50100, AT5G50120, AT5G50170, AT5G50180, AT5G50190, AT5G50335, AT5G50350, AT5G50360, AT5G50361, AT5G50370, AT5G50410, AT5G50460, AT5G50760, AT5G50801, AT5G50840, AT5G50900, AT5G50910, AT5G50915,
AT5G51080, AT5G51105, AT5G51140, AT5G51250, AT5G51260, AT5G51280, AT5G51310, AT5G51340, AT5G51380, AT5G51390, AT5G51470, AT5G51500, AT5G51510, AT5G51520, AT5G51560, AT5G51610, AT5G51630, AT5G51670, AT5G51730, AT5G51740, AT5G51770, AT5G51780, AT5G51812, AT5G51920, AT5G51950
